Gene set: abnormal pituitary intermediate lobe morphology
Species: Mus musculus (genes given as human orthologs)
Database: Harmonizome dataset MPO Gene-Phenotype Associations
Description: any structural anomaly of the thin boundary between the adenohypophysis and neurohypophysis of the pituitary that produces melanocyte stimulating hormone (MSH); this area is small or absent in mammalian adults (Mammalian Phenotype Ontology, MP_0008130)
Link: http://www.informatics.jax.org/searches/Phat.cgi?id=MP:0008130
Set type: phenotype
Association: gene-phenotype associations from phenotyping studies of knockout mice
Measurement: association by various assays depending on phenotype

Genes (8):
CDKN2C, DRD2, TPX2, CDKN1B, TCF7L2, LHX3, IRS2, SLC6A3
